Organism: Gallus gallus
Source: Gene Ontology annotations
Aspect: biological process
Evidence codes: ISS sequence or structural similarity

Genes annotated directly (1):
- FGF2 (fibroblast growth factor 2): involved in, ISS

GO term: growth factor dependent regulation of skeletal muscle satellite cell proliferation
Any process that modulates the frequency, rate or extent of satellite cell proliferation; dependent on specific growth factor activity such as fibroblast growth factors and transforming growth factor beta.
Identifier: GO:0014843
Parent terms: is a regulation of skeletal muscle satellite cell proliferation
